Gene set: Hypopituitarism
Species: Homo sapiens
Database: Enrichr library GeDiPNet 2023
Set type: genes associated with a disease
Resource: http://gedipnet.bicnirrh.res.in/

Genes (59):
AAAS, AIP, ALX3, ANOS1, APOA5, B3GLCT, CCDC141, CHD7, CYP17A1, CYP19A1, DCC, DUSP6, EDA, EDA2R, FEZF1, FGF17, FGF8, FGFR1, FLRT3, FOXA2, GLI2, GLI3, GMPPA, GPC1, GPR101,
HESX1, HS6ST1, IL17RD, KISS1R, LHX4, MAGEL2, MT-ATP8, MT-CO1, MT-CO2, MT-CO3, MT-ND1, MT-ND4, MT-ND5, MT-ND6, MT-TF, MT-TH, MT-TL1, MT-TQ, MT-TS1, MT-TS2, MT-TW, NSMF, PRL, PROK2, PROKR2,
RRM2B, SEMA3A, SEMA3E, SOX10, SPRY4, TACR3, TRAPPC11, WDR11, ZSWIM6
